Organism: Candida tropicalis MYA-3404
Source: Gene Ontology annotations
Aspect: biological process
Evidence codes: IEA electronic annotation

Genes annotated directly: acts upstream of or within, IEA (11):
HSP70, CTRG_00477, RIM13, RIM20, ENO1, KEX2, RIM101, RIM8, RHR2, PHR1, TPK2

GO term: symbiont entry into host
Entry of a symbiont into the body, tissues, or cells of a host organism as part of the symbiont life cycle. The host is defined as the larger of the organisms involved in a symbiotic interaction.
Identifier: GO:0044409
Synonyms: entry into host; host invasion; host penetration; invasion into host; invasion of host; penetration into host
Parent terms: is a biological process involved in interaction with host
